6-phosphofructo-2-kinase activity
Bos taurus, Gene Ontology annotations

Catalysis of the reaction: beta-D-fructose 6-phosphate + ATP = beta-D-fructose 2,6-bisphosphate + ADP + 2 H+.

Identifier: GO:0003873
Parent terms: is a phosphofructokinase activity
Aspect: molecular function
Evidence codes: IBA biological aspect of ancestor; IDA direct assay; IEA electronic annotation; ISS sequence or structural similarity

Genes annotated directly (4):
- PFKFB4 (6-phosphofructo-2-kinase/fructose-2,6-biphosphatase 4): enables, IEA
- PFKFB2 (6-phosphofructo-2-kinase/fructose-2,6-biphosphatase 2): enables, IEA; ISS; IBA
- PFKFB1 (6-phosphofructo-2-kinase/fructose-2,6-biphosphatase 1): enables, IEA; IBA; ISS
- PFKFB3 (6-phosphofructo-2-kinase/fructose-2,6-biphosphatase 3): enables, IDA PMID:7733968; IEA; IBA
